ZNF282 (Homo sapiens): relations recorded in curated interaction databases

ZNF282 interacts with CUL3 (BioGRID) [PMID 35563538]; DPP8 (BioGRID) [PMID 33961781]; EGLN3 (BioGRID) [PMID 26972000]; ERP44 (BioGRID) [PMID 33961781]; FBLN5 (BioGRID) [PMID 33961781]; FGL2 (IntAct/BioGRID) [PMID 26186194, 28514442, 33961781]; KCNA4 (BioGRID) [PMID 33961781]; LTBP2 (BioGRID) [PMID 33961781]; MAPKAPK5 (IntAct/BioGRID) [PMID 21900206]; MPL (BioGRID) [PMID 33961781]; NOTCH2 (BioGRID) [PMID 33961781]; NPHP1 (BioGRID) [PMID 33961781]; PIK3CG (IntAct/BioGRID) [PMID 21900206]; PKN1 (IntAct/BioGRID) [PMID 21900206]; PNMA2 (BioGRID) [PMID 33961781]; RNH1 (BioGRID) [PMID 33961781]; S100P (BioGRID) [PMID 33961781]; SLX4 (IntAct) [PMID 19596235]; TIMM8A (BioGRID) [PMID 33961781]; ZNF212 (IntAct/BioGRID) [PMID 28514442, 33961781]; ZNF398 (IntAct/BioGRID) [PMID 28514442, 33961781]; ZNF746 (BioGRID) [PMID 25315684]; ZNF767P (BioGRID) [PMID 33961781].